# Defective DNA repair after ultraviolet radiation damage

Organism: Homo sapiens
Source: Human Phenotype Ontology gene annotations

Genes with this phenotype in their diseases (16):
- XPC (XPC complex subunit, DNA damage recognition and repair factor): xeroderma pigmentosum group C (OMIM:278720)
- ERCC3 (ERCC excision repair 3, TFIIH core complex helicase subunit): Trichothiodystrophy (ORPHA:33364, occasional)
- GTF2E2 (general transcription factor IIE subunit 2): Trichothiodystrophy (ORPHA:33364, occasional)
- XPA (XPA, DNA damage recognition and repair factor): xeroderma pigmentosum group A (OMIM:278700)
- TARS1 (threonyl-tRNA synthetase 1): Trichothiodystrophy (ORPHA:33364, occasional)
- ERCC4 (ERCC excision repair 4, endonuclease catalytic subunit): xeroderma pigmentosum group F (OMIM:278760); XFE progeroid syndrome (OMIM:610965, 1/1)
- MPLKIP (M-phase specific PLK1 interacting protein): Trichothiodystrophy (ORPHA:33364, occasional)
- DBR1 (debranching RNA lariats 1): Trichothiodystrophy (ORPHA:33364, occasional)
- DDB2 (damage specific DNA binding protein 2): xeroderma pigmentosum group E (OMIM:278740)
- AARS1 (alanyl-tRNA synthetase 1): Trichothiodystrophy (ORPHA:33364, occasional)
- RNF113A (ring finger protein 113A): Trichothiodystrophy (ORPHA:33364, occasional)
- GTF2H5 (general transcription factor IIH subunit 5): Trichothiodystrophy (ORPHA:33364, occasional)
- ERCC6 (ERCC excision repair 6, chromatin remodeling factor): De Sanctis-Cacchione syndrome (OMIM:278800)
- CARS1 (cysteinyl-tRNA synthetase 1): Trichothiodystrophy (ORPHA:33364, occasional)
- ERCC2 (ERCC excision repair 2, TFIIH core complex helicase subunit): Trichothiodystrophy (ORPHA:33364, occasional); xeroderma pigmentosum group D (OMIM:278730)
- ERCC5 (ERCC excision repair 5, endonuclease): xeroderma pigmentosum group G (OMIM:278780, 1/1)

Identifier: HP:0003079
Parent terms: is a Abnormality of DNA repair
